Organism: Homo sapiens
Source: Probes & Drugs

Targets (19):
- PSMB1 (proteasome 20S subunit beta 1): biochemical pActivity 7.4
- PSMB5 (proteasome 20S subunit beta 5): biochemical pActivity 7.4
- PSMA1 (proteasome 20S subunit alpha 1): biochemical pActivity 7.4
- PSMA8 (proteasome 20S subunit alpha 8): biochemical pActivity 7.4
- PSMB10 (proteasome 20S subunit beta 10): biochemical pActivity 7.4
- PSMB6 (proteasome 20S subunit beta 6): biochemical pActivity 7.4
- PSMA2 (proteasome 20S subunit alpha 2): biochemical pActivity 7.4
- PSMB2 (proteasome 20S subunit beta 2): biochemical pActivity 7.4
- PSMA4 (proteasome 20S subunit alpha 4): biochemical pActivity 7.4
- PSMB11 (proteasome subunit beta 11): biochemical pActivity 7.4
- PSMB4 (proteasome 20S subunit beta 4): biochemical pActivity 7.4
- PSMA3 (proteasome 20S subunit alpha 3): biochemical pActivity 7.4
- PSMB9 (proteasome 20S subunit beta 9): biochemical pActivity 7.4
- PSMA5 (proteasome 20S subunit alpha 5): biochemical pActivity 7.4
- PSMA6 (proteasome 20S subunit alpha 6): biochemical pActivity 7.4
- PSMB8 (proteasome 20S subunit beta 8): biochemical pActivity 7.4
- PSMA7 (proteasome 20S subunit alpha 7): biochemical pActivity 7.4
- PSMB3 (proteasome 20S subunit beta 3): biochemical pActivity 7.4
- PSMB7 (proteasome 20S subunit beta 7): biochemical pActivity 7.4

Compound: PD169484
